Organism: Homo sapiens
Source: DSigDB
Evidence: text mining of abstracts

Genes named with it (9):
- UBL4A (ubiquitin like 4A): PMID 22171972, 23537118, 23537118, 24979199, 24979199, 24853873
- GHSR (growth hormone secretagogue receptor): PMID 20060438, 20060438, 20497419, 20497419, 24304447, 24304447
- TNF (tumor necrosis factor): PMID 20105082, 19646819, 21115544, 19836382, 20857413, 23383451
- ACHE (acetylcholinesterase (Yt blood group)): PMID 22359984, 23769715, 21761139, 23530615, 23975902, 21651906
- AGT (angiotensinogen): PMID 21707927, 23554781, 21393361, 23170805, 23504183, 23981717
- VTRNA1-1 (vault RNA 1-1): PMID 19864303, 23438208, 24886596, 23443231, 20442136, 23216932
- VIP (vasoactive intestinal peptide): PMID 24480367, 21746785, 21576131, 21623932, 22001941
- ATP8A2 (ATPase phospholipid transporting 8A2): PMID 20006561, 20064853, 22632463, 21199921, 24223920, 20395536
- CALCA (calcitonin related polypeptide alpha): PMID 22809172, 20385119, 20385119, 20442136, 22635074, 23054174

Compound: HEXAMETHONIUM BROMIDE
